Renal hypophosphatemia
Homo sapiens, Human Phenotype Ontology gene annotations

Renal hypophosphatemia is defined as reduced serum phosphate (e.g., below 0.70 mmol/l) and an inappropriately high renal phosphate excretion.

Identifier: HP:0008732
Parent terms: is a Hypophosphatemia

Genes with this phenotype in their diseases (2):
- DMP1 (dentin matrix acidic phosphoprotein 1): Autosomal recessive hypophosphatemic rickets (ORPHA:289176, very frequent)
- ENPP1 (ectonucleotide pyrophosphatase/phosphodiesterase 1): Autosomal recessive hypophosphatemic rickets (ORPHA:289176, very frequent)
